microRNA set: CUGCUGA
Species: Mus musculus
Database: miEAA, miRBase Seed family mature

microRNAs (1):
mmu-miR-93-3p
